Organism: Homo sapiens
Source: Harmonizome dataset DISEASES Text-mining Gene-Disease Association Evidence Scores
Set type: disease
Association: gene-disease associations from automated text-mining of biomedical literature
Measurement: association by text-mining

Genes (252):
MUSK CHRNA1 CHRNE RAPSN DOK7 ACHE TTN BCHE CHRND CHRNB1 CD4 LRP4 CHRNA4 RYR1 OMG COLQ NMT1 KCNA4 GFPT1 TMPO AGRN CST7 SOX1 FOXP3 CTLA4
AIRE HLA-DRB1 DPYSL5 AKAP12 HLA-A TGFB1 DPAGT1 CHAT PTPN22 AQP4 POMC TNFSF13B SYT1 CHRNG CACNA1S MBP CD55 CD79A MB IL2 GAD2 IL4 ERC2 SCN4A ALB
CD5 HLA-DQA1 CACNB2 HLA-DQA2 MAG IFNA1 ADRA1D ALG14 HNRNPLL CXCR5 SNRNP27 CXCL13 LTA AMPH HLA-B HLA-DPB1 MYH13 CD58 CTSV HLA-C ERC1 B3GAT1 CD19 CCL21 CR1
ALG13 TNIP1 CD86 ARPC5L CAMP UTRN TNF CA3 CD80 IL10 ARPC5 CD59 IL1B RPS13 MYOG CACNA1B TSPO TRPC3 MYF6 CNTNAP2 DYNLT1 SCN3A ENOX1 VPS13C NCAM1
CD40LG PRF1 PRSS16 CASK CD40 CD69 CSF2 BSN TRAC SCN8A DAG1 NDUFA5 SNED1 RELB CYP21A2 LGI1 ADRB2 C5AR1 TG PREPL PTPN3 VPREB1 PLEC HLA-DQB1 HSPG2
PHYH TCHH HLA-E MOG MYOD1 SOX21 CACNA1A TMX1 AFP STAM CD276 GOLIM4 CIC IGHV3-30 GABRB1 OAT ICAM1 PTPN12 ITPR3 PTPRD IL7R AKAP1 SYT2 PSMA1 NRG4
SIL1 HLA-DQB3 AMPD1 TNFRSF13C C3 IL2RA PIK3C2A PANX2 PGA4 PGA3 BRDT RND1 TSHR CLEC4C CTDP1 GFER WAC ITPR1 NR3C1 TNFRSF1B PXDN SGCG SCO1 NELFCD CACNB4
ENO2 RBP3 STIM1 CDR2 NRG2 TPM1 ELAVL3 TFRC PTPRC HSPD1 VPS11 NLE1 TUBB2A HNRNPL MBD5 F8 MRPS7 CXCR3 CTTN DMD CENPC PTPN11 C4A CACNA1D ADA
MIR185 CNTFR TNFRSF21 CNTN2 PDP1 CD52 TUBB GNAT3 GRP EMD ELAVL2 SOX3 CTNND2 HYLS1 GABBR1 ORAI1 RCVRN PHGDH CAV2 PTBP1 NRCAM NTF4 ZNF77 CLCN1 PNMA2
CTNND1 FUT2 ITGB2 SLC3A1 HNRNPDL NDRG1 NTRK1 HNRNPC GRM5 SPTB SLC5A8 TYRO3 PRSS12 PLEK DBH GRIN2A CIITA SRPRA IL17A IGHV3-9 NUMBL BAG6 IFNB1 MTX1 SOX2
IGLV9-49 BIN3

Set: neuromuscular junction disease
A neuromuscular disease that is characterized by the disfunction of conduction through the neuromuscular junction. (Human Disease Ontology, DOID_439)
